Disease: Silverman-Handmaker type dyssegmental dysplasia
Species: Mus musculus
Database: Alliance of Genome Resources disease annotations
Description: An osteochondrodysplasia characterized by short-limbed dwarfism, anisospondyly, and neonatal lethality that has material basis in autosomal recessive inheritance of homozygous or compound heterozygous mutation in the gene encoding perlecan (HSPG2) on chromosome 1p36.
Identifier: DOID:0090032
Synonyms: anisospondylic camptomicromelic dwarfism; anisospondylic camptomicromelic dwarfism, Silverman-Handmaker type; DDSH; Dyssegmental dwarfism; Dyssegmental Dwarfism, Silverman-Handmaker Type; dyssegmental dysplasia
Parent terms: is a autosomal recessive disease; is a osteochondrodysplasia; is a Dwarfism
Evidence codes: IEA electronic annotation; TAS traceable author statement

Associated genes (1):
- Hspg2 (perlecan (heparan sulfate proteoglycan 2)): implicated, TAS (Hspg2<tm1Ref>) PMID:12814946; TAS (Hspg2<tm1Nid>) PMID:11802174 | implicated via orthology, IEA based on HSPG2 (Hsa)
